PMC6522222-NIHMS977514-supplement-Sup Table 6.Xlsx-Circos Annos all-ESR1 ESR1
Homo sapiens, Enrichr library Rummagene transcription factors

Study: PMC6522222
Set type: gene sets mined from supplementary tables of open-access papers
Resource: https://rummagene.com/

Genes (28):
ITSN2, MBD4, UBE4B, PLXND1, ERBB3, NFKBIA, FOXA1, NBN, CCDC170, SMYD4, ESR1, TRIM37, STAT2, RARA, OSGIN2, JUP, CRTC1, CRKL, RAD21, RPA1, KIF1B, ZNF217, EIF3H, HMBS, BRIP1,
TDG, DDB1, TRAF7
